Organism: Schizosaccharomyces pombe
Source: Gene Ontology annotations
Aspect: biological process
Evidence codes: IEA electronic annotation

Genes annotated directly (1):
- smf1 (Sm snRNP core protein Smf1): involved in, IEA

Further genes annotated to more specific terms (153):
acl4, asc1, bcd1, bpb1, brr2, brx1, cdc28, cwf10, cwf12, cwf16, cwf2, cwf29, cwf3, cwf4, cxr1, dhm1, dsk1, erb1, esf2, fap7, gem6, gem7, gem8, gep3, grn1,
has1, hit1, hpm1, int6, lin1, llp1, lsm2, lsm3, lsm4, lsm5, lsm6, lsm7, lsm8, luc7, mak16, mam33, mdn1, moe1, mrd1, mrm1, mrm2, mrm202, mrt4, mtg1, mtg2,
mug174, naf1, new4, nip7, nog1, nop16, nop52, nsa2, pof8, ppp1, prp1, prp10, prp11, prp12, prp16, prp18, prp2, prp24, prp28, prp31, prp39, prp40, pwp2, rix7, rlp24,
rlp7, rpf1, rpf2, rpl1201, rpl1202, rpl2501, rpl2502, rpl501, rpl502, rps001, rps002, rps1401, rps1402, rps2801, rps2802, rrb1, rrg9, rrp16, rrp7, rsa1, rsa3, rsa4, rvb1, rvb2, saf5,
sap145, sap62, sce3, sgf73, shq1, slu7, smb1, smd1, smd2, smd3, sme1, smg1, smn1, spb1, spf30, SPOM_SPAC1B9.03C, SPOM_SPAC30D11.14C, SPOM_SPAC3F10.16C, SPOM_SPAC8F11.04, SPOM_SPBC15D4.11C, SPOM_SPBC17A3.06, SPOM_SPCC1827.05C, SPOM_SPCC63.06, spp42, sqt1,
sum1, tif212, tif213, tif301, tif302, tif303, tif306, tif307, tif308, tif310, tif313, tif5, tif6, trm401, trm402, uaf2, uap2, ubp10, uri1, usp101, usp102, usp103, usp107, usp108, usp109,
yip11, yip12, ytm1

GO term: protein-RNA complex assembly
The aggregation, arrangement and bonding together of proteins and RNA molecules to form a ribonucleoprotein complex.
Identifier: GO:0022618
Synonyms: ribonucleoprotein complex assembly; RNA-protein complex assembly; RNP complex assembly
Parent terms: is a protein-containing complex assembly; is a protein-RNA complex organization; part of ribonucleoprotein complex biogenesis
Child terms with annotated genes: ribosomal large subunit assembly (53); ribosomal small subunit assembly (12); spliceosomal complex assembly (34); mRNA branch site recognition (1); generation of catalytic spliceosome for first transesterification step (3); generation of catalytic spliceosome for second transesterification step (4); cis assembly of pre-catalytic spliceosome (1); spliceosomal snRNP assembly (21); spliceosome conformational change to release U4 (or U4atac) and U1 (or U11) (1); spliceosomal conformational changes to generate catalytic conformation (9); small nucleolar ribonucleoprotein complex assembly (8); formation of translation preinitiation complex (5); formation of cytoplasmic translation initiation complex (12); mRNA splice site recognition (20); small-subunit processome assembly (2); assembly of large subunit precursor of preribosome (23); RITS complex assembly (1); telomerase holoenzyme complex assembly (8)
